# Creatine kinase measurement

Organism: Homo sapiens
Source: DisGeNET, all sources
Class: Laboratory Procedure

Score 0.1 to 0.3 (29):
- ABO (ABO, alpha 1-3-N-acetylgalactosaminyltransferase and alpha 1-3-galactosyltransferase)
- APOH (apolipoprotein H)
- BACH1 (BTB domain and CNC homolog 1)
- CKM (creatine kinase, M-type)
- CPN1 (carboxypeptidase N subunit 1)
- CSF1 (colony stimulating factor 1)
- HBEGF (heparin binding EGF like growth factor)
- NEB (nebulin)
- NMB (neuromedin B)
- PEPD (peptidase D)
- ROS1 (ROS proto-oncogene 1, receptor tyrosine kinase)
- CD163 (CD163 molecule)
- AKAP6 (A-kinase anchoring protein 6)
- GAB2 (GRB2 associated binding protein 2)
- ERLIN1 (ER lipid raft associated 1)
- POPDC1 (popeye domain cAMP effector 1)
- SAMD4A (sterile alpha motif domain containing 4A)
- CAND2 (cullin associated and neddylation dissociated 2 (putative))
- SNX13 (sorting nexin 13)
- UBAP1 (ubiquitin associated protein 1)
- MRTFA (myocardin related transcription factor A)
- SPATA31H1 (SPATA31 subfamily H member 1)
- MYPN (myopalladin)
- IQGAP3 (IQ motif containing GTPase activating protein 3)
- HORMAD2 (HORMA domain containing 2)
- CEP112 (centrosomal protein 112)
- ANO5 (anoctamin 5)
- CD163L1 (CD163 molecule like 1)
- LINC01094 (long independently transcribed non-coding RNA 1094)

UMLS: C0201973
